Organism: Homo sapiens
Source: Harmonizome dataset GO Molecular Function Annotations 2025
Set type: molecular function
Association: gene-molecular function associations from curated gene annotations
Measurement: association by literature curation

Genes (22):
DAG1, PPARG, MYOZ1, RARA, MYOT, CACNA1C, CSRP1, RELA, SYNPO2, KCNN2, CACNA1D, PRKD2, PROM1, CSRP3, TTR, PDLIM5, CNKSR3, NFKB1, KCNA5, PDLIM4, PKD2L1, CSRP2

Gene list: actinin binding
Interacting selectively and non-covalently with actinin, any member of a family of proteins that crosslink F-actin. (Gene Ontology, GO_0042805)
Link: http://amigo.geneontology.org/amigo/term/GO:0042805
